structural constituent of postsynaptic intermediate filament cytoskeleton
Homo sapiens, Gene Ontology annotations

The action of a molecule that contributes to the structural integrity of a postsynaptic intermediate filament cytoskeleton.

Identifier: GO:0099184
Parent terms: is a structural constituent of cytoskeleton; is a structural constituent of postsynapse
Aspect: molecular function
Evidence codes: IBA biological aspect of ancestor; IEA electronic annotation

Genes annotated directly (3):
- INA (internexin neuronal intermediate filament protein alpha): enables, IBA; IEA
- NEFH (neurofilament heavy chain): enables, IBA; IEA
- NEFL (neurofilament light chain): enables, IBA; IEA
